Organism: Xenopus tropicalis
Source: Gene Ontology annotations
Aspect: cellular component
Evidence codes: IBA biological aspect of ancestor; IEA electronic annotation; ISS sequence or structural similarity

Genes annotated directly (6):
- emc6 (ER membrane protein complex subunit 6): part of, IEA; ISS; IBA
- tmem111 (transmembrane protein 111): part of, IBA
- emc1 (ER membrane protein complex subunit 1): part of, IEA; IBA
- emc8 (ER membrane protein complex subunit 8): part of, IEA; IBA
- emc3 (ER membrane protein complex subunit 3): part of, IBA
- emc9 (ER membrane protein complex subunit 9): part of, IEA; IBA

Genes annotated directly: part of, ISS; IBA (5):
- mmgt1 (membrane magnesium transporter 1)
- emc10 (ER membrane protein complex subunit 10)
- emc7 (ER membrane protein complex subunit 7)
- emc2 (ER membrane protein complex subunit 2)
- emc4 (ER membrane protein complex subunit 4)

GO term: EMC complex
A transmembrane protein complex located in the endoplasmic reticulum (ER) involved in the insertion of newly synthesized proteins in the membrane of the ER. In S. cerevisiae, it has six members: EMC1, EMC2, AIM27, EMC4, KRE27, and EMC6.
Identifier: GO:0072546
Parent terms: is a membrane protein complex; is a endoplasmic reticulum protein-containing complex; part of endoplasmic reticulum membrane
